H4 histone acetyltransferase complex
Drosophila melanogaster, Gene Ontology annotations

A protein complex which is capable of H4 histone acetyltransferase activity.

Identifier: GO:1902562
Parent terms: is a histone acetyltransferase complex
Child terms with annotated genes: H4/H2A histone acetyltransferase complex (21); NSL complex (9); MSL complex (9)
Aspect: cellular component
Evidence codes: IEA electronic annotation

Genes annotated directly (2):
- msl-1 (male-specific lethal 1): part of, IEA
- nsl1 (non-specific lethal 1): part of, IEA

Further genes annotated to more specific terms (33):
lncRNA:roX2 YL-1 DMAP1 lncRNA:roX1 dgt1 CG1894 wds CG12316 Act87E D12 E(Pc) mle MrgBP mof rept Eaf6 Nipped-A Ing3 MRG15 msl-3 pont ear Tip60 CG2652 Bap55
CG10931 dom MBD-R2 msl-2 Gas41 Rcd1 Rcd5 Brd8
